Organism: Rattus norvegicus
Source: Rat Genome Database disease ontology annotations
Evidence codes: ISO sequence orthology

Genes annotated directly (1):
- Slc4a11 (solute carrier family 4 member 11): ISO from CTD; ISO from OMIM; ISO from ClinVar PMID:18024964

Disease: Corneal Dystrophy, Fuchs Endothelial, 4
Identifier: DOID:9004127
Synonyms: CORNEAL DYSTROPHY, FUCHS ENDOTHELIAL, LATE-ONSET; FECD4
Parent terms: is a Fuchs' endothelial dystrophy
